Organism: Homo sapiens
Source: DSigDB
Evidence: ChEMBL activity

Targets (2):
- EHMT2 (euchromatic histone lysine methyltransferase 2): Potency 11220.2 nM
- HPGD (15-hydroxyprostaglandin dehydrogenase): Potency 11220.2 nM

Compound: N-Acetyl-5-hydroxytryptamine
